# Lmx1b (LIM homeobox transcription factor 1 beta)

Organism: Mus musculus
Source: DoRothEA, low-confidence levels D and E
Confidence scale: A (highest, curated) to E (lowest, predicted from motifs or co-expression)

Confidence E, positive mode of regulation (287):
Mug1, Klrb1f, Chtf18, Frmd4a, Chst9, Ube4b, Fbln1, Kif7, Megf10, Pdyn, Cenpv, Tas2r136, Grik2, Itgae, Or51b4, Klrb1a, Klrb1, Rbmy, Col4a1, Ca5a, Eif2ak1, Tbl1x, Gli1, Clec4d, Lrat,
Epb41l3, Angptl6, Mpdz, Ston2, Aqp6, Sostdc1, Myo15b, Lactb, Trim17, Col28a1, Adam33, Tas2r104, Atf7ip2, Arhgdig, Hdac9, Klrg2, Sdf2l1, Sec14l5, Lcat, Klrb1b, Evc2, Meiob, Stac2, Coro2b, Ptch2,
Tas2r107, Nav2, Zfp317, Mug2, Sdha, Fam107b, Ror2, Boc, Rad51ap2, Mettl3, Ccdc116, Ebf3, Cgnl1, Adcyap1r1, Eif4g3, Camkk2, Serpinb9c, Tnrc18, Arhgef18, Tfap2a, Rgs12, Gal3st1, Myh8, Glod4, Tsks,
Nlgn3, Tas2r105, Apex1, Nrxn1, Aicda, Kat14, Fcer2a, Sergef, Rnase10, Gabrp, Stk32a, Ltbp3, Arhgef10l, Or4k2, Macrod2, Lingo1, Arvcf, Tmem221, En1, Rpgrip1, Sh3kbp1, Tas2r114, St6galnac2, Rbfox1, Tent4a,
Abcc9, Uty, Xkr4, Fbln2, Celf4, Cadm3, Serpinb9b, Nlrp2, Pdgfrl, Cacna1d, Zscan10, Folr1, Ttll3, Faim2, Svop, Rs1, Or7c70, Trim6, Palm, B4galnt4, Crocc, Stim1, Ldah, Fbxw10, Osgep,
Tmem236, Trim72, Mkrn2os, Fam234b, Washc1, Foxd3, Mlana, Adamts19, Dab2ip, Ranbp9, Gpm6b, Acer2, Slc15a5, Grik3, Serpinb9d, Igsf21, Serpinb9, Tbc1d5, Fam78b, Klrk1, Eeig1, Mak, Mid1, Cyp27a1, Gpr83,
Them5, Litaf, Slco1a1, Nme4, Comp, Prelid3a, Asb11, Cenpb, Fam181b, Dyrk4, Med15, Slco1a5, Dhrs7c, Pcm1, Bnc2, Ttyh1, Brd10, Grin2d, Sox8, Podxl2, Brsk1, Tmc4, Fzd7, Raf1, D630003M21Rik,
Wnk2, Pcgf3, Vwf, Cldn4, Col4a4, Tmod2, Tmem71, Rftn1, Adarb2, Gabbr1, Serpinb9g, Serpinb9e, Nphs2, Abi2, Tas2r106, Tnxb, Marchf11, Gper1, Myo7a, Col6a1, Vps53, Cfap61, Psmg4, L1td1, Lpcat3,
Lipi, Podn, Stat6, Klc3, Card14, Mpv17l, Hap1, Asic1, Cpeb1, Faxc, Srcin1, Klrb1c, Ttc7, Dgkz, Rbbp9, Tgif1, Ptx4, Pdzd4, Kank1, Clec7a, Robo3, Tcf3, Atcay, Rhbdl3, Slco1a6,
Gjb6, Cd320, Slco1a4, Chrd, Kcnf1, Tmem61, Abca8b, Mthfr, Wnt11, Myo15a, C3ar1, Cpt1c, Wipi2, Colgalt2, Serpinb9f, Mllt10, Trim75, Whrn, Irx4, Myt1l, Dbn1, Cd2ap, Tas2r120, Plekha5, Upf2,
Bzw2, Il17rd, Ak5, Kcnmb4, Bfar, Rexo1, Pparg, Poldip3, Caskin1, Lmo1, Btbd10, Sorcs2, Defb13, Atg7, Itpr3, Serpinb9h, Zfp78, Tram2, AI661453, Wnk1, 4933427D14Rik, Slco1b2, Auts2, Rnf207, Ephb3,
Arhgap28, Crmp1, Focad, Tmem184a, Ptn, Tcf7l1, Srebf1, Add1, Dnm1, Nsd2, Elac2, Or10a4
